keratinocyte proliferation
Sus scrofa, Gene Ontology annotations

The multiplication or reproduction of keratinocytes, resulting in the expansion of a cell population. Keratinocytes are epidermal cells which synthesize keratin and undergo a characteristic change as they move upward from the basal layers of the epidermis to the cornified (horny) layer of the skin.

Identifier: GO:0043616
Parent terms: is a epithelial cell proliferation
Aspect: biological process
Evidence codes: IEA electronic annotation

Genes annotated directly: involved in, IEA (8):
CDH13 CFAP100 EREG FERMT1 KLK8 KRT2 NFKBIZ WNT16
